Organism: Xenopus tropicalis
Source: Alliance of Genome Resources disease annotations
Evidence codes: IEA electronic annotation

Associated genes (1):
- mcm8 (minichromosome maintenance 8 homologous recombination repair factor): implicated via orthology, IEA based on MCM8 (Hsa)

Disease: primary ovarian insufficiency 10
A primary ovarian insufficiency that is characterized by primary amenorrhea, hypergonadotropic ovarian insufficiency, and genomic instability in somatic cells and that has material basis in homozygous mutation in the MCM8 gene on chromosome 20p.
Identifier: DOID:0080867
Synonyms: MCM8-RELATED CONDITION; POF10; premature ovarian failure 10
Parent terms: is a autosomal recessive disease; is a primary ovarian insufficiency
